Ovarian Teratoma
Homo sapiens, DisGeNET, all sources

UMLS: C0280131
Class: Neoplastic Process

Score below 0.1, mostly text-mined (9):
SNRPN, GFAP, KIT, KRAS, MLH1, MOS, PTEN, NR4A3, IMP3
